Organism: Homo sapiens
Source: ChEA3 tissue library, upper GI
Content: genes co-expressed with the factor in samples of this tissue

Co-expressed genes (300):
RP11-385D13.1, CCNB3, LRTM3, RP4-800M22.1, TOMM22P5, RP11-91I11.1, SMARCE1P2, TUBB4AP1, PGPEP1L, OSCAR, RP11-889L3.4, RPS29P6, NPM1P25, GAGE10, TMEM121, CTB-134H23.2, AC118758.1, SEPTIN12, SUPT20HL1, RPS24P17, EIF4A1P9, SERTM1, ABCG4, GS1-111G14.1, RP11-54D18.4,
C10orf55, RPS2P55, GJC3, BCAS2P2, ACTG1P21, RPL6P8, MTND4P15, SRSF10P1, MS4A14, CCDC71L, RPL18AP16, RP11-17M15.2, OR7E13P, RP11-423E7.1, PMS2P10, C1orf146, LY75, HMGB1P4, RP3-468K18.5, MRTO4, MRPL23, CLEC12B, AP000687.1, RPL12P14, GPR158,
ABHD11, KRT8P12, RP11-950K24.2, RP11-307I14.2, FRG2, MLST8, PDXP, RPL17P26, ZBTB33, RPL21P127, NARS2, PDE4DIPP4, CGA, PPY, GLI4, RP11-89K11.1, NPY1R, ACYP2, PPP2R5C, CEP104, RP11-848P1.9, CTD-2036J7.1, FBXO24, SPRTN, CTB-50E14.5,
OR7E126P, AMN1, ANKRD30BP2, YEATS4, RP5-1021I20.4, RP11-274B21.3, SLC17A4, RPS18P12, KRABD3, RP11-205A8.3, SLC35F2, RPL19P21, APOBEC3H, CDC123, DHX57, LEAP2, CUBNP3, USPL1, TRMT1, ZNF112, AXIN2, TIMM10, SMCO4, RP11-701I24.1, RP11-546B8.5,
COQ9, CPA5, IFT56, RPL36AP48, TUBBP8, C8orf48, SENP1, CARF, DIPK1B, USP51, CDK15, RPL23AP3, RP11-382B18.5, EIF2S3, RTL10, MYF6, RPL21P129, ACP7, RPS18P13, UBALD1, RP11-133K1.1, GTPBP4, GBE1, TRPC1, DENND10,
EFEMP1, VEGFC, AGBL3, AP3D1, AC006011.4, CYP1B1, ATP5MC1P4, PPM1F, PAX8, SPATA31G1, SMIM10, PRDM15, RP11-7G12.1, PPP1R1C, TFAP2C, MAPKBP1, KCTD1, C1QTNF7, RP11-24B13.2, SCML1, ACTA1, NINJ1, CCNP, GPR3, KIAA1549L,
ELK3, SLC37A4, CTD-2515H24.1, CHAC2, RP11-439L8.2, CTB-33G10.1, ORMDL1, ZBTB35, RAPSN, NAXE, RP5-1099D15.1, SLC4A1APP1, RP4-641G12.4, GAPDHP70, TMEM87A, SIRT7, SYNGR4, AC006386.1, AC012005.1, MRPL36, SPESP1, UBN1, RP3-401D24.1, PRAF2, DECR2,
AC018892.9, RPS4XP7, RPUSD1, ZCCHC24, AHDC1, AC009950.1, SKOR1, RCN1P2, HMMR, MYL2, MAP2K4P1, MECR, COCH, RP13-585F24.1, MKRN3, RPS21P1, RP4-800G7.2, GOLGA8M, ISM2, RP11-323I15.3, METAP2, PTK7, IMMT, NAA50, KCNJ4,
FARSB, RP11-329A14.1, EXOSC2, AC006987.4, SLC39A12, ATF1, TNNC1, RP11-229M1.2, RP11-446E9.1, NEURL2, CACYBPP2, RAD54L2, ZNF616, TGFBR3L, CYGB, ANOS1, JMJD6, RP11-331F4.1, ZNF644, VGLL2, RP11-69M1.4, RP11-108M9.5, MTHFD1L, HCAR3, MYL1,
TAB1, RBAK-RBAKDN, VTI1BP1, RPL31P47, HES5, AL589743.1, CUZD1, GOLM2, MTND5P28, RP11-242C24.2, TNFAIP3, SLN, ADORA2B, ADORA1, ALG1L9P, G2E3, UBXN8, CTA-246H3.11, SH3BP1, DEFB4A, L3MBTL1, MAFA, KLHL41, MLLT10, NBEAP3,
TUBA1C, MYBPH, FLAD1, AC007204.3, MARK2P6, XIRP2, PAGR1, TRDN, NDUFB4P3, RP11-175B9.3, RP11-107F6.4, MTND4P16, RPL23AP23, SND1, PRDM12, KRT18P52, ZNF839, FAM27B, CCDC106, RP11-170M17.2, DMWD, AC093616.4, MRPL42P2, ANGPTL2, MTND5P16,
DEFB4B, RP11-795H16.2, BMS1, PNO1, RP11-146B14.1, ANKRD20A18P, MRPS10, TNNC2, KLHL40, CH17-140K24.8, OSGEPL1, POLR1HASP, NENF, IGLL3P, ADAMTS7P4, FAM86C1P, RP11-941H19.2, OLIG3, RP11-51C14.1, STX8, RP11-712B9.5, MIS12, ZNF90P1, ZNF267, H2AB3

Transcription factor: FOXG1 (forkhead box G1)
